GO term: mitochondrial transmembrane transport
Species: Macaca mulatta
Database: Gene Ontology annotations
Description: The process in which a solute is transported from one side of a membrane to the other into, out of or within a mitochondrion.
Identifier: GO:1990542
Parent terms: is a mitochondrial transport; is a transmembrane transport
Child terms with annotated genes: carnitine shuttle (3); import into the mitochondrion (31); export from the mitochondrion (1); mitochondrial L-ornithine transmembrane transport (2)
Aspect: biological process
Evidence codes: IBA biological aspect of ancestor; IEA electronic annotation

Genes annotated directly (6):
- SFXN3 (sideroflexin 3): involved in, IEA
- SLC25A39 (solute carrier family 25 member 39): involved in, IEA
- SLC25A40 (solute carrier family 25 member 40): involved in, IEA
- UCP1 (uncoupling protein 1): involved in, IBA; IEA
- UCP2 (uncoupling protein 2): involved in, IBA; IEA
- VDAC2 (voltage dependent anion channel 2): involved in, IEA; IBA

Genes annotated directly: involved in, IBA (5):
SFXN5, VDAC1, UCP3, SFXN4, VDAC3

Further genes annotated to more specific terms (36):
TOMM7, TOMM22, HSP90AA1, MPC1L, TOMM40L, DNLZ, TIMM21, SFXN1, MPC2, ROMO1, SLC25A38, DNAJC15, ABCB10, CPT2, CPT1B, TIMM17A, TOMM20, TIMM44, HSPA4, F7HB91, SAMM50, TIMM17B, TOMM70, GRPEL1, TOMM40,
MPC1, TIMM23, TIMM50, SLC25A2, H9H2V1, TOMM34, GRPEL2, SLC25A29, TOMM20L, SLC25A20, DNAJC19
